Organism: Homo sapiens
Source: DrugCentral

Targets (13):
- DRD2 (dopamine receptor D2): pKi 6.559; gpcr
- HTR2A (5-hydroxytryptamine receptor 2A): agonist; pKi 9.4; gpcr
- CYP2D6 (cytochrome P450 family 2 subfamily D member 6 (gene/pseudogene)): pIC50 6.699; enzyme
- HTR2B (5-hydroxytryptamine receptor 2B): partial agonist; pKi 9.1; gpcr
- HTR6 (5-hydroxytryptamine receptor 6): pKi 8.928; gpcr
- DRD3 (dopamine receptor D3): pKi 7.244; gpcr
- DRD1 (dopamine receptor D1): antagonist; mechanism of action; pKi 6.268; gpcr
- HTR1E (5-hydroxytryptamine receptor 1E): antagonist; pKi 7.2; gpcr
- ADRA2B (adrenoceptor alpha 2B): pKi 6.678; gpcr
- HTR1A (5-hydroxytryptamine receptor 1A): pKi 8.633; gpcr
- HTR2C (5-hydroxytryptamine receptor 2C): agonist; pKi 8.3; gpcr
- HTR1F (5-hydroxytryptamine receptor 1F): antagonist; pKi 7.5; gpcr
- ADRA2A (adrenoceptor alpha 2A): pKi 6.225; gpcr

Compound: methylergometrine
